Organism: Homo sapiens
Source: miEAA, miRPathDB GO Biological process mature

microRNAs (1):
- hsa-miR-203a-3p

microRNA set: angiotensin-activated signaling pathway involved in heart process
